Organism: Rattus norvegicus
Source: Rat Genome Database disease ontology annotations
Evidence codes: ISO sequence orthology

Genes annotated directly (1):
- Tbc1d8b (TBC1 domain family member 8B): ISO from OMIM; ISO from ClinVar PMID:25741868

Disease: nephrotic syndrome type 20
A familial nephrotic syndrome that has material basis in X-linked renal disorder characterized by onset of steroid-resistant nephrotic syndrome and proteinuria in the first years of life in affected males.
Identifier: DOID:0070357
Synonyms: NPHS20; TBC1D8B-RELATED CONDITION
Parent terms: is a familial nephrotic syndrome
